Disease: bone marrow disease
Species: Mus musculus
Database: Alliance of Genome Resources disease annotations
Description: A hematopoietic system disease that is located in the bone marrow.
Identifier: DOID:4961
Synonyms: bone marrow diseases; bone marrow disorder
Parent terms: is a hematopoietic system disease
Child terms with annotated genes: myelodysplastic/myeloproliferative neoplasm (18); polycythemia (30); Bone Marrow Neoplasms (250); Bone Marrow Failure Disorders (106)
Further genes annotated only to more specific terms: 337
Evidence codes: IEA electronic annotation

Associated genes (4):
- Gstp2 (glutathione S-transferase, pi 2): implicated via orthology, IEA based on GSTP1 (Hsa)
- Gstp3 (glutathione S-transferase pi 3): implicated via orthology, IEA based on GSTP1 (Hsa)
- Gstp1 (glutathione S-transferase, pi 1): implicated via orthology, IEA based on GSTP1 (Hsa)
- Trp53 (transformation related protein 53): marker via orthology, IEA based on TP53 (Hsa)
